GO term: rRNA (guanine) methyltransferase activity
Species: Macaca mulatta
Database: Gene Ontology annotations
Description: Catalysis of the reaction: S-adenosyl-L-methionine + rRNA = S-adenosyl-L-homocysteine + rRNA containing methylguanine.
Identifier: GO:0016435
Parent terms: is a rRNA methyltransferase activity
Child terms with annotated genes: rRNA (guanosine-2'-O-ribose)-methyltransferase activity (2)
Aspect: molecular function
Evidence codes: IBA biological aspect of ancestor; IEA electronic annotation

Genes annotated directly (3):
- BUD23 (BUD23 rRNA methyltransferase and ribosome maturation factor): enables, IEA; IBA
- FTSJ3 (FtsJ RNA 2'-O-methyltransferase 3): enables, IBA
- MRM1 (mitochondrial rRNA methyltransferase 1): enables, IBA

Further genes annotated to more specific terms (1):
MRM3
